Structure: AIMR
Species: Caenorhabditis elegans
Database: WormBase anatomy annotations
Description: Ring interneuron
Identifier: WBbt:0003969
Parent terms: is a head neuron; is a AIM; is a embryonic cell; part of ventral ganglion (post)

Genes expressed here (53):
- acc-2 (Acetylcholine-gated chloride channel subunit acc-2): uncertain, WBPaper00060815
- acr-5 (Acetylcholine receptor subunit alpha-type acr-5): WBPaper00060815
- bas-1 (Aromatic-L-amino-acid decarboxylase): WBPaper00024422
- C32B5.6 (Resolvase/invertase-type recombinase catalytic domain-containing protein): WBPaper00005281
- cam-1 (Tyrosine-protein kinase receptor cam-1): WBPaper00003851
- cat-1 (Major facilitator superfamily (MFS) profile domain-containing protein): WBPaper00003348
- cat-4 (GTP cyclohydrolase 1): WBPaper00005354
- ceh-14 (LIM/homeobox protein ceh-14): WBPaper00049020; WBPaper00060123
- ceh-48 (One cut domain family member): WBPaper00060123 | enriched, WBPaper00061340
- coel-1 (Tubulin-specific chaperone cofactor E-like protein): WBPaper00044287
- dkf-2 (Serine/threonine-protein kinase dkf-2): WBPaper00035080
- dop-5 (G-protein coupled receptors family 1 profile domain-containing protein): WBPaper00050525
- eat-4 (Major facilitator superfamily (MFS) profile domain-containing protein;putative vesicular glutamate transporter eat-4): WBPaper00044482; WBPaper00060815
- exc-7 (RRM domain-containing protein): WBPaper00058767 | enriched, WBPaper00061340
- flp-10 (FMRF-Like Peptide): WBPaper00024197
- flp-12 (FMRF-Like Peptide): WBPaper00060815
- flp-14 (KHEYLRF-amide 4): uncertain, WBPaper00050496
- flp-22 (SPSAKWMRF-amide 3): WBPaper00024197 | enriched, WBPaper00061340
- gcy-18 (Receptor-type guanylate cyclase gcy-18): WBPaper00027174
- hid-1 (Protein HID1): uncertain, WBPaper00005281
- ins-1 (Insulin-like peptide INSL5): WBPaper00028757 | enriched, WBPaper00061340
- inx-19 (Innexin-19): WBPaper00029404; WBPaper00041675; WBPaper00060815 | enriched, WBPaper00061340
- let-60 (Ras protein let-60): uncertain, WBPaper00003049
- lgc-38 (Gamma-aminobutyric acid receptor subunit beta): WBPaper00050266 | enriched, WBPaper00061340
- lgc-53 (Neur_chan_memb domain-containing protein): WBPaper00050525
- lgc-56 (Ligand-Gated ion Channel;Ligand-gated ion channel 50): WBPaper00060815
- lim-7 (LIM/homeobox protein lim-7): WBPaper00060123 | enriched, WBPaper00061340
- lin-29 (C2H2-type domain-containing protein;Zinc finger transcription factor lin-29): WBPaper00055982
- lin-41 (Protein lin-41): WBPaper00061922
- mbr-1 (Mblk-1-related factor 1): WBPaper00026753; WBPaper00060815 | enriched, WBPaper00061340
- mgl-2 (G-protein coupled receptors family 3 profile domain-containing protein): WBPaper00056619
- mir-234 (ncRNA): WBPaper00056892
- mls-2 (Homeobox protein mls-2): WBPaper00031565; WBPaper00060123 | enriched, WBPaper00061340
- mod-5 (Transporter): WBPaper00038521
- pat-4 (Integrin-linked protein kinase homolog pat-4): uncertain, WBPaper00044579
- pdf-1 (Pigment dispersing factor homolog pdf-1): WBPaper00041718; WBPaper00060815
- pdf-2 (Pigment dispersing factor homolog pdf-2): WBPaper00035124
- poml-1 (PON (paraoxonase) and MEC-6 Like): WBPaper00049330
- snet-1 (Protein snet-1): WBPaper00037677 | enriched, WBPaper00061340
- sox-2 (HMG box domain-containing protein;Transcription factor sox-2): WBPaper00047042; WBPaper00048517
- srg-32 (Serpentine receptor class gamma): WBPaper00053510
- srg-58 (Serpentine receptor class gamma): WBPaper00053510
- srj-54 (Serpentine Receptor, class J): WBPaper00055982
- srxa-14 (G-protein coupled receptors family 1 profile domain-containing protein): WBPaper00053510
- tax-6 (Serine/threonine-protein phosphatase 2B catalytic subunit): WBPaper00005148
- top-1 (DNA topoisomerase 1): WBPaper00040927
- tph-1 (Biopterin-dependent aromatic amino acid hydroxylase family profile domain-containing protein): WBPaper00003903; WBPaper00060815
- tyra-3 (G-protein coupled receptors family 1 profile domain-containing protein): WBPaper00038234
- unc-17 (Vesicular acetylcholine transporter unc-17): WBPaper00055982
- unc-86 (Transcription factor unc-86): WBPaper00001357; WBPaper00049020; WBPaper00060123; 1 more | enriched, WBPaper00061340
- vab-2 (Ephrin RBD domain-containing protein): WBPaper00044067
- zag-1 (Zinc finger E-box-binding homeobox protein zag-1): WBPaper00055360; WBPaper00060123
- zig-3 (Zwei Ig domain protein zig-3): WBPaper00004727; WBPaper00005064

Genes expressed here: WBPaper00060123 (14):
- ceh-100 (Homeobox domain-containing protein)
- ceh-21 (Homeobox protein ceh-21)
- ceh-30 (Homeobox protein ceh-30)
- ceh-38 (Homeobox protein ceh-38;One cut domain family member)
- ceh-39 (Homeobox protein ceh-39)
- ceh-41 (Homeobox domain-containing protein)
- ceh-44 (Homeobox protein cut-like ceh-44)
- ceh-58 (Homeobox domain-containing protein)
- ceh-74 (Homeobox domain-containing protein)
- ceh-82 (Homeobox domain-containing protein)
- ceh-88 (Homeobox domain-containing protein)
- ceh-89 (Homeodomain-only protein)
- nsy-7 (Transcription factor nsy-7)
- zfh-2 (Zinc Finger and Homeobox;Zinc finger homeobox protein 4;Zinc finger protein)

Genes expressed here: enriched, WBPaper00061340 (289):
Y39G8C.2, nssp-68, F22F1.2, Y54G2A.44, nssp-60, Y106G6G.2, K07H8.12, F15G9.1, F10E7.9, unc-1, mpz-1, nhr-108, pac-1, rimb-1, ZK1320.5, Y47A7.2, Y43B11AL.1, kcc-2, his-35, efn-4, egl-21, marc-4, F52B10.3, sdn-1, Y50E8A.5,
rpn-6.2, agr-1, F13E9.11, fbxa-137, H11E01.3, C13F10.1, lfi-1, shc-2, tiam-1, acr-12, tag-120, atln-2, adal-1, npr-16, max-1, lron-13, F28E10.1, ccch-5, C25F9.16, nssp-53, hlh-19, sre-15, F54E4.3, T19E7.6, pghm-1,
irx-1, sul-1, unc-4, unc-41, C24A3.2, cutl-15, hot-9, ttr-34, unc-53, unc-63, nlp-80, npr-28, slc-17.1, nssp-10, ZC581.3, rig-5, nhr-236, cab-1, hda-4, plx-2, plk-2, T02E1.8, R13H7.2, cka-2, unc-10,
Y58A7A.5, madd-4, C49C3.6, sax-7, ZK250.2, C14A11.5, srx-45, C50D2.6, C05G5.5, Y4C6B.2, Y54G2A.26, ZC449.5, C30A5.16, shw-3, F47G3.4, H01G02.3, cfi-1, T28D6.4, Y53F4B.62, pes-4, C14A11.6, ZC8.6, ser-5, Y73F8A.5, cyk-3,
txt-1, ceh-27, msh-6, ZK856.14, oig-4, Y53F4B.20, vhp-1, nssp-51, fox-1, col-68, pid-4, C04B4.4, gpa-9, jkk-1, era-1, R04E5.7, sdz-26, nlp-70, itsn-1, Y17G7B.8, fbxa-99, npr-6, C34D1.4, feh-1, aqp-1,
F18A11.5, nlp-51, F36D4.6, C17H12.10, clec-92, lec-3, bath-3, ptr-5, Y43F8C.3, C06A6.2, mig-39, baz-2, che-7, sulp-4, Y37E11AL.2, sdhd-1, Y105C5A.1268, lin-10, hmg-1.1, lim-9, B0361.4, C02B10.3, unc-24, kal-1, spe-26,
jnk-1, srab-14, cla-1, srt-69, lron-11, clc-23, lin-5, T10B5.4, Y49G5B.1, lag-1, C54G6.3, trpp-9, picc-1, gnrr-4, fbxc-32, F34H10.4, hpo-30, F54B3.4, rgs-6, ZK816.1, Y52B11A.4, T06D4.6, calf-1, flp-5, nca-2,
nlp-50, sbt-1, W03G11.4, dyb-1, F18E9.1, tbc-7, nssp-78, F15G9.5, ZC155.4, F22B5.4, T05C1.2, Y106G6G.1, sad-1, C07E3.8, ric-19, gopc-1, slt-1, gab-1, C56G2.4, cdh-4, B0457.6, ZK185.5, gpa-8, ptrg-1, K10G6.9,
Y54E10BL.3, aptf-4, flp-20, C50H2.5, lin-2, C43C3.4, egl-18, ptl-1, cpna-5, sdz-16, dmsr-2, kin-24, tsp-14, ttx-1, his-41, twk-35, C14A11.2, igcm-3, mnr-1, C50E3.6, Y6B3B.7, apt-9, npr-18, K01F9.2, M176.5,
unc-13, M03C11.1, nssp-55, tbc-18, unc-108, maf-1, C29H12.6, glb-18, hil-7, mec-2, sol-2, daf-4, npr-2, nrx-1, fbxb-106, rabi-1, C03A3.1, prmn-1, ser-7, Y17G7B.22, F25E5.16, zig-1, unc-76, ceh-51, F57C12.2,
cfz-2, ctdh-1, his-37, acc-4, Y71G12B.3, ncs-2, C35C5.9, mps-1, blos-8, fbxb-77, nssp-35, ztf-15, madf-10, F57H12.5, znf-474, Y57G11C.22, fbxa-54, pqn-15, gpc-2, nlp-57, npr-26, gpr-158, ssr-2, acr-19, mod-1,
sma-2, C25F6.6, unc-9, C17E7.12, dmsr-1, pgal-1, nlp-55, ZK287.1, ctbp-1, Y58A7A.4, ZC262.4, cal-3, iglr-3, R12B2.8
